Disease: primary bacterial infectious disease
Species: Homo sapiens
Database: Alliance of Genome Resources disease annotations
Description: A bacterial infectious disease that results in infection by bacteria as a result of their presence or activity within the normal, healthy host, and their intrinsic virulence is, in part, a necessary consequence of their need to reproduce and spread.
Identifier: DOID:0050338
Synonyms: primary bacterial infectious diseases
Parent terms: is a bacterial infectious disease
Child terms with annotated genes: Buruli ulcer disease (1); salmonellosis (7); leprosy (20); legionellosis (3); brucellosis (4); Q fever (1); spotted fever (2); rhinoscleroma (2); listeriosis (2); Lyme disease (7); cholera (2); leptospirosis (5); Mycobacterium avium complex disease (10); plague (2); tuberculosis (121); syphilis (6); melioidosis (6); anthrax disease (1)
Evidence codes: IEA electronic annotation

Associated genes (9):
- DUOX2 (dual oxidase 2): implicated via orthology, IEA based on Duox (Dme)
- SMO (smoothened, frizzled class receptor): implicated via orthology, IEA based on smo (Dme)
- DHH (desert hedgehog signaling molecule): implicated via orthology, IEA based on hh (Dme)
- SHH (sonic hedgehog signaling molecule): implicated via orthology, IEA based on hh (Dme)
- IHH (Indian hedgehog signaling molecule): implicated via orthology, IEA based on hh (Dme)
- GLI3 (GLI family zinc finger 3): implicated via orthology, IEA based on ci (Dme)
- DUOX1 (dual oxidase 1): implicated via orthology, IEA based on Duox (Dme)
- GLI1 (GLI family zinc finger 1): implicated via orthology, IEA based on ci (Dme)
- GLI2 (GLI family zinc finger 2): implicated via orthology, IEA based on ci (Dme)

Further genes annotated to more specific terms (141):
CYP27B1, TIRAP, PLAUR, PDE4A, IRAK3, CD14, CXCL9, CCL1, GBE1, GSTM1, BTNL2, SFTPA1, JUN, HLA-DRB1, TLR4, GGT1, NAT2, TLR6, TLR8, CD40, ANTXR2, IL15, CCR5, KIR3DS1, HLA-DQA1,
NRG1, CFB, IL17F, STAT1, HLA-DQB1, IL10, CD36, ABCB1, NFE2L2, CCL5, GZMA, IL33, FOXP3, ATF3, GC, VDR, HLA-A, C3, ALOX5, ADA, PTGDR2, TLR2, IL12B, TLR9, FCGR1A,
PDCD1, IRAK1, EGFR, NOS2, RORC, TNF, FLG, NEFL, CCL22, TLR1, LBP, IL6R, MBL2, SLC11A1, SP110, CXCL8, CD86, MIR30A, DDIT3, F2, CHIT1, CCL2, MIF, GSTT1, MIR155,
MICA, CD163, BCHE, SPP1, IL27, CCR2, IFNGR1, RORA, CD274, KLRK1, LTA, CD40LG, CD1D, ADA2, KIR3DL1, ITIH4, CRP, IL32, IL23R, IFNA1, EREG, IL17A, TLR10, AKT1, CCL20,
IRGM, DUSP14, GBP5, TNFRSF1B, HLA-DPB1, IL1B, TLR5, CXCL10, BPI, PTPN22, IL12RB1, TAP2, CLEC4M, TAP1, IL13, CYP2C19, IL6, CD209, PDCD1LG2, MMP9, IFNG, HLA-B, IL22, ACHE, TNC,
MARCO, HAVCR2, IL4R, CYP2B6, CISH, ADIPOQ, IFNGR2, SERPINF1, NFKBIA, IL18, TREM2, NOD2, CFTR, TREM1, IL1RN, IDO1
